Compound: Cathepsin L-IN-2
Species: Homo sapiens
Database: Probes & Drugs

Targets (4):
- CAPN2 (calpain 2): biochemical pActivity 6.38
- CTSL (cathepsin L): biochemical pActivity 7.93
- CTSB (cathepsin B): biochemical pActivity 7.18
- CAPN1 (calpain 1): biochemical pActivity 6.4
